Relations of Homo sapiens MED12 in MSigDB transcription factor motif sets, through Pathway Commons

MED12 has its expression controlled by FOXA2; HSF2; NR1H4; PAX4; SP1; VSX1.